Gene set: intrinsic component of nuclear inner membrane
Species: Homo sapiens
Database: Harmonizome dataset COMPARTMENTS Curated Protein Localization Evidence Scores
Description: The component of the nuclear inner membrane consisting of gene products and protein complexes that have some covalently attached part (e.g. peptide sequence or GPI anchor), which spans or is embedded in one or both leaflets of the membrane. (Gene Ontology, GO_0031229)
Set type: cellular component
Association: protein-cellular component associations by integrating evidence from manual literature curation
Measurement: association by literature curation

Genes (11):
LEMD2 LBR LEMD3 P2RX7 P2RX6 P2RX4 P2RX5 P2RX2 P2RX3 P2RX1 SUN1
